Set: Multiple Acyl Coenzyme A Dehydrogenase Deficiency
Species: Homo sapiens
Database: Harmonizome dataset DisGeNET Gene-Disease Associations
Link: https://www.disgenet.org/browser/0/1/0/C0268596
Set type: disease
Association: gene-disease associations curated from genetic association studies
Measurement: genetic association by data aggregation from genome-wide association and other genetic association studies

Genes (38):
GSR, APRT, CPT2, RPE65, AMPD1, OGA, CPT1B, TEAD2, SLC25A20, PPARGC1A, SLC52A1, UVRAG, ETFA, FLAD1, CHPT1, SOD2, SLPI, SLC52A3, MADD, MFAP1, VIM, SYNGAP1, TP63, CKAP4, DES,
CD34, ACVRL1, CSF3, SMN1, CPT1A, ACTB, ETFDH, MT-CYB, MUC1, SMN2, ETFB, S100B, S100A1
